regulation of pyruvate decarboxylation to acetyl-CoA
Gallus gallus, Gene Ontology annotations

Any process that modulates the frequency, rate or extent of the chemical reactions and pathways resulting in the formation of acetyl-CoA from pyruvate. In most organisms, this pathway links glycolysis to the TCA cycle, by a series of three reactions carried out by a multisubunit complex called the 'pyruvate dehydrogenase complex', even though pyruvate dehydrogenase activity describes only one of those reactions.

Identifier: GO:0010510
Synonyms: regulation of acetyl-CoA biosynthetic process from pyruvate
Parent terms: is a regulation of acyl-CoA biosynthetic process
Regulates: regulates pyruvate decarboxylation to acetyl-CoA
Child terms with annotated genes: positive regulation of pyruvate decarboxylation to acetyl-CoA (1); negative regulation of pyruvate decarboxylation to acetyl-CoA (1)
Aspect: biological process
Evidence codes: IBA biological aspect of ancestor; IEA electronic annotation

Genes annotated directly (3):
- PDK1 (pyruvate dehydrogenase kinase 1): involved in, IBA; IEA
- PDK3 (pyruvate dehydrogenase kinase 3): involved in, IBA
- PDK4 (pyruvate dehydrogenase kinase 4): involved in, IBA; IEA

Further genes annotated to more specific terms (2):
- PDPR (pyruvate dehydrogenase phosphatase regulatory subunit)
- SIRT4 (sirtuin 4)
